GO term: Rho protein signal transduction
Species: Caenorhabditis elegans
Database: Gene Ontology annotations
Description: An intracellular signaling cassette in which a small monomeric GTPase of the Rho subfamily relays a signal.
Identifier: GO:0007266
Synonyms: Rho mediated signal transduction
Parent terms: is a small GTPase-mediated signal transduction
Aspect: biological process
Evidence codes: IBA biological aspect of ancestor; IDA direct assay; IEA electronic annotation; TAS traceable author statement

Genes annotated directly (8):
- let-502 (Rho-associated protein kinase let-502): involved in, TAS PMID:9042856; IBA
- rga-5 (Rho-GAP domain-containing protein): involved in, IBA
- ctn-1 (Alpha-catulin): involved in, IEA
- eps-8 (SAM domain-containing protein;SH3 domain-containing protein): involved in, IBA
- rhi-1 (putative rho GDP-dissociation inhibitor): involved in, IEA; IBA
- pac-1 (GTPase-activating protein pac-1;PH domain-containing protein;Rho-GAP domain-containing protein): involved in, IDA PMID:8288633
- gpa-12 (Guanine nucleotide-binding protein alpha-12 subunit): involved in, IEA; IBA
- cyk-4 (Rac GTPase-activating protein 1): involved in, IBA
